Decreased CSF isoleucine concentration
Homo sapiens, Human Phenotype Ontology gene annotations

Abnormally decreased levels of isoleucine in cerebrospinal fluid.

Identifier: HP:0500194
Synonyms: Low levels of isoleucine in cerebrospinal fluid
Parent terms: is a Abnormal CSF isoleucine concentration

Genes with this phenotype in their diseases (1):
- BCKDK (branched chain keto acid dehydrogenase kinase): branched-chain keto acid dehydrogenase kinase deficiency (OMIM:614923, 20/21)
